Organism: Gallus gallus
Source: Gene Ontology annotations
Aspect: molecular function
Evidence codes: IBA biological aspect of ancestor

Shown not to apply (1):
- PM20D2 (peptidase M20 domain containing 2): enables, IBA

GO term: para-aminobenzoyl-glutamate hydrolase activity
Catalysis of the reaction: para-aminobenzoyl-glutamate + H2O = para-aminobenzoate + L-glutamate.
Identifier: GO:0071713
Parent terms: is a hydrolase activity, acting on carbon-nitrogen (but not peptide) bonds, in linear amides
